# trachea lamina propria

Organism: Mus musculus
Source: Alliance of Genome Resources curated wild-type expression
Aspect: anatomical structure

Genes expressed here (1):
- Acvrl1 (activin A receptor, type II-like 1): (TS28, knock-in reporter)

Identifier: EMAPA:35877
Parent terms: is a trachea non-cartilage connective tissue; is a lamina propria
